GO term: sialyltransferase activity
Species: Macaca mulatta
Database: Gene Ontology annotations
Description: Catalysis of the transfer of sialic acid to an acceptor molecule, typically the terminal portions of the sialylated glycolipids (gangliosides) or to the N- or O-linked sugar chains of glycoproteins.
Identifier: GO:0008373
Parent terms: is a glycosyltransferase activity
Child terms with annotated genes: alpha-N-acetylgalactosaminide alpha-2,6-sialyltransferase activity (6); alpha-N-acetylneuraminate alpha-2,8-sialyltransferase activity (6); beta-galactoside alpha-2,6-sialyltransferase activity (2); beta-galactoside (CMP) alpha-2,3-sialyltransferase activity (5); N-acetyllactosaminide alpha-2,3-sialyltransferase activity (3); beta-D-galactosyl-(1->3)-N-acetyl-beta-D-galactosaminide alpha-2,3- sialyltransferase activity (3); alpha-N-acetylneuraminyl-2,3-beta-galactosyl-1,3-N-acetyl-galactosaminide 6-alpha-sialyltransferase activity (2); lactosylceramide alpha-2,3-sialyltransferase activity (1)
Aspect: molecular function
Evidence codes: IBA biological aspect of ancestor; IEA electronic annotation

Genes annotated directly (2):
- ST3GAL6 (ST3 beta-galactoside alpha-2,3-sialyltransferase 6): enables, IEA; IBA
- ST3GAL3 (ST3 beta-galactoside alpha-2,3-sialyltransferase 3): enables, IEA; IBA

Genes annotated directly: enables, IEA (19):
ST6GAL1, ST6GAL2, ST3GAL2, ST6GALNAC6, ST6GALNAC4, ST8SIA5, A0A5F8A7H3, ST8SIA4, ST8SIA2, ST3GAL1, LOC704947, ST6GALNAC1, ST6GALNAC3, ST3GAL5, ST6GALNAC2, ST8SIA3, ST6GALNAC5, ST8SIA1, ST3GAL4
